SDC-1801
Homo sapiens, Probes & Drugs

Targets (5):
- CYP2C9 (cytochrome P450 family 2 subfamily C member 9): biochemical pActivity 4.59
- JAK1 (Janus kinase 1): inhibitor; biochemical pActivity 7.7
- JAK2 (Janus kinase 2): inhibitor; biochemical pActivity 7.3
- JAK3 (Janus kinase 3): inhibitor; biochemical pActivity 6.67
- TYK2 (tyrosine kinase 2): inhibitor; biochemical pActivity 8.72
